Organism: Danio rerio
Source: Alliance of Genome Resources disease annotations
Evidence codes: IEA electronic annotation

Associated genes (2):
- jph1a (junctophilin 1a): implicated via orthology, IEA based on JPH1 (Hsa)
- jph1b (junctophilin 1b): implicated via orthology, IEA based on JPH1 (Hsa)

Disease: congenital myopathy 25
A congenital myopathy characterized by prominent facial, ocular, and bulbar features that has material basis in homozygous mutation in the JPH1 gene on chromosome 8q21.
Identifier: DOID:0061256
Synonyms: CMYO25
Parent terms: is a autosomal recessive disease; is a congenital myopathy
